Organism: Macaca mulatta
Source: Gene Ontology annotations
Aspect: biological process
Evidence codes: IBA biological aspect of ancestor; IEA electronic annotation; ISS sequence or structural similarity

Genes annotated directly (3):
- AHDC1 (AT-hook DNA binding motif containing 1): involved in, IEA
- CRB2 (crumbs cell polarity complex component 2): involved in, IEA; ISS
- SNAI1 (snail family transcriptional repressor 1): involved in, IEA

Genes annotated directly: involved in, IBA (6):
- MSGN1 (mesogenin 1)
- TBX19 (T-box transcription factor 19)
- EOMES (eomesodermin)
- MESP1
- TBXT (T-box transcription factor T)
- MESP2

Further genes annotated to more specific terms (13):
SIX2, ITGB4, ITGB1, FOXC1, KDM6B, ITGA2, ITGB3, BMP4, HOXA11, TAF10, ITGA8, HMGA2, ITGA3

GO term: mesoderm formation
The process that gives rise to the mesoderm. This process pertains to the initial formation of the structure from unspecified parts.
Identifier: GO:0001707
Parent terms: is a formation of primary germ layer; part of mesoderm morphogenesis
Child terms with annotated genes: mesodermal cell differentiation (12); paraxial mesoderm formation (1); lateral mesoderm formation (1); intermediate mesoderm formation (1)
